Autosomal recessive generalized epidermolysis bullosa simplex
Homo sapiens, Orphanet rare diseases and associated genes

A rare, inherited, epidermolysis bullosa simplex characterized by neonatal onset of generalized or, less frequently, localized acral blistering. Milia are rare but atrophic scarring and dystrophic nails usually occur, along with focal keratoderma (palms and soles). Severe generalized blistering may cause perinatal death or persist during the entire life. Extracutaneous involvement is common, including anemia, growth retardation, oral cavity abnormalities (blisters and erosions, and caries) and constipation.

Identifier: ORPHA:89838
Parent terms: is a Epidermolysis bullosa simplex without extracutaneous involvement

Associated genes (2):
- KRT5 (keratin 5): disease-causing germline mutation(s), PMID:31312705 PMID:31302245
- KRT14 (keratin 14): disease-causing germline mutation(s), PMID:7526933
